# CENP-A containing chromatin assembly

Organism: Candida albicans SC5314
Source: Gene Ontology annotations
Aspect: biological process
Evidence codes: IBA biological aspect of ancestor; IDA direct assay; IEA electronic annotation; IMP mutant phenotype

The formation of chromatin containing the histone H3 variant CENP-A to form centromeric chromatin. This specialised chromatin occurs at centromeric region in point centromeres, and the central core in modular centromeres.

Genes annotated directly (5):
- CAALFM_C104490WA (uncharacterized protein): acts upstream of or within, IEA | involved in, IBA
- MCM2 (MCM DNA helicase complex subunit): acts upstream of or within, IDA PMID:33514624; IMP PMID:33514624
- ORC4 (origin recognition complex subunit 4): acts upstream of or within, IDA PMID:33514624; IMP PMID:33514624
- SCM3: acts upstream of or within, IDA PMID:33514624; IMP PMID:33514624
- SGO1 (Sgo1p): acts upstream of or within, IMP PMID:34407255

Genes annotated directly: acts upstream of or within, IEA (6):
- ARP8 (Arp8p)
- CAALFM_C406450WA (uncharacterized protein)
- CHL4 (Chl4p)
- HTA3 (histone H2AZ)
- INO80
- POL2 (DNA polymerase epsilon catalytic subunit)

Identifier: GO:0034080
Synonyms: CENP-A containing nucleosome assembly at centromere; centromere-specific histone exchange; centromeric DNA replication-independent nucleosome assembly; DNA replication-independent nucleosome assembly at centromere
Parent terms: is a chromatin organization; part of kinetochore assembly
